microRNA set: UAUACAC
Species: Mus musculus
Database: miEAA, miRBase Seed family mature

microRNAs (1):
- mmu-miR-467f
